Organism: Saccharomyces cerevisiae S288C
Source: Gene Ontology annotations
Aspect: molecular function
Evidence codes: EXP inferred from experiment; IEA electronic annotation

Genes annotated directly (2):
- GPD1: enables, EXP PMID:8196651; IEA
- GPD2: enables, EXP PMID:9171333; IEA

GO term: glycerol-3-phosphate dehydrogenase (NAD+) activity
Catalysis of the reaction: NAD+ + sn-glycerol 3-phosphate = dihydroxyacetone phosphate + H+ + NADH.
Identifier: GO:0141152
Synonyms: alpha-glycerol phosphate dehydrogenase (NAD) activity; alpha-glycerophosphate dehydrogenase (NAD) activity; glycerol phosphate dehydrogenase (NAD) activity; glycerol-3-phosphate dehydrogenase (NAD) activity; glycerol-3-phosphate dehydrogenase [NAD+] activity; glycerophosphate dehydrogenase (NAD) activity
Parent terms: is a glycerol-3-phosphate dehydrogenase [NAD(P)+] activity
